Organism: Gallus gallus
Source: Gene Ontology annotations
Aspect: biological process
Evidence codes: IBA biological aspect of ancestor

Genes annotated directly (1):
- INSC (INSC spindle orientation adaptor protein): involved in, IBA

GO term: regulation of asymmetric cell division
Any process that modulates the frequency, rate or extent of asymmetric cell division.
Identifier: GO:0009786
Parent terms: is a regulation of cell division
Regulates: regulates asymmetric cell division
